Transcription factor: ZHX2 (zinc fingers and homeoboxes 2)
Species: Homo sapiens
Database: ChEA3 tissue library, endocrine glands
Content: genes co-expressed with the factor in samples of this tissue

Co-expressed genes (300):
ACVR1, SDC4, SIPA1L2, VASN, SPRING1, TLE3, PHF8, EPS8, FYN, GPBP1L1, SAMD4A, MED13, XPR1, DOCK9, FMR1, BHLHE41, SWAP70, EDEM1, PER3, ZNF592, KDM4C, ATF7IP, DUSP4, KCNK5, MOB2,
ZBTB33, CYSLTR2, BICD1, GATAD2B, RARA, SCAF8, RNF114, PKP4, ZNF770, ZNF649, MFSD2A, SNX1, TOB2, TCF20, ZNF300, CHD2, LGALS3, PROS1, SYS1, RYK, MEX3C, AC002400.1, COL8A2, TGFBR1, LAMA1,
ST3GAL5, ITPR3, PRNP, RNF146, NAV2, FHIP1A, APLP2, MARCHF7, VPS18, ETV4, HEG1, RBM33, RP11-437B10.1, RALY, TET3, CHMP4BP1, STK32A, CRLF1, MET, RXRG, HIP1, NUP98, ZNF155, NR1D2, IL13RA1,
NAB2, ATP8A2P2, SNX25, GPCPD1, KDM6A, ADK, TSC22D1, ZNF263, NPC2, SPRED2, TMBIM6, BRAF, OGT, CYBA, CAVIN1, DDAH1, LITAF, SP4, ADAM20, OLFML2A, TMEM59L, EEF2, NOD1, RARG, OGA,
HNRNPLL, IQGAP1, ICAM5, ITSN2, VEZF1, MAX, PLEKHO2, PRR15, RAP1AP, KLF5, IKZF2, TMEM243, NFE2L3, SEMA3F, HIVEP2, MSN, DHRS3, TPT1, TGFA, AGR2, RP11-767N6.2, TBC1D22B, CSGALNACT2, DUSP6, CELF1,
ANXA1, TCERG1L, HEXB, TP53BP1, DNASE1L2, CTBP2, SGMS2, ITPRIP, PPP4R1, LYST, IGF2R, KMT2A, AFTPH, CTSH, CLCF1, TNRC6C, FCHO2, PUM2, GMEB2, RNF19B, GALNT7, KMT5A, CTNNB1, NPHP4, FBXW7,
MAP3K1, TRRAP, GREB1L, KANSL1, CFI, GABRB2, DUSP5, INHBB, CHST2, GPRC5A, MARK2P8, PWWP2A, NAB1, TMCC3, ARMCX5, PPL, SLC11A2, BAIAP2, NOTCH2, ZNF682, DDX6, CTD-2540L5.9, BTBD1, SART3, PARP14,
FUCA1, ZBTB2, EPHA4, ARHGEF17, ZNRF2, SON, FBXL2, NTRK2, AFF1, M6PR, SLC27A6, PAK1, TRMT61A, MAML2, REST, PCDH1, MTMR3, GNL1, ZNF84, RGL4, CLIP4, DOCK6, ARL8B, DOCK3, KCNK1,
TMPPE, PSEN1, NFYA, SEC16A, CTC-493P15.2, CREBRF, OMG, IQUB, NFAT5, MCL1, RBM15, SYNJ1, STK24, SIK3, UHRF2, QSOX1, NOTCH2NLA, DIDO1, PTK2B, DYRK1A, DOCK11, SULF1, BMAL1, LRIG3, RP11-530N7.2,
C15orf62, GPRC5C, NBPF10, DTX4, AL136097.1, MYSM1, KCTD7, ELF1, ERBIN, PELI1, GRID1, FAM43A, GRB7, SKIL, PIK3R4, ILRUN, RAPGEF3, CCDC187, AC073410.1, PNRC1, ZNF441, VAMP1, TRAF4, ZNF473, METRNL,
RP11-63K6.1, LCA5, MPZL2, GRN, C1orf116, SEMA4A, LAMP2, SMG1P3, WDR86, RAB27A, RP11-147L13.7, UNC5C, NLRP1, CNNM4, SLCO1C1, RHBDF1, CBX4, NT5C2, CCNT2, HEY2, TRIB1, ERF, SNX33, MXRA8, UBE2QL1,
ZNF782, PLPP3, ZDHHC5, PHB1P12, DAPK2, TRPC5, ATXN1, TRAK2, CD55, KRT8P26, PPT1, USP36, NBPF14, MORC3, ST3GAL1, TMED3, ARHGAP5, AC005042.2, ARL13B, RABGAP1, EPHB3, TET2, LARP1B, TANC1, DOP1A
